# Carpenter syndrome 2

Organism: Homo sapiens
Source: Rat Genome Database disease ontology annotations
Evidence codes: IAGP association of genotype and phenotype

A Carpenter syndrome characterized by multisuture craniosynostosis and polysyndactyly of the hands and feet, in association with abnormal left-right patterning and other features, most commonly obesity, umbilical hernia, cryptorchidism, and congenital heart disease that has material basis in homozygous or compound heterozygous mutation in the MEGF8 gene on chromosome 19q13.

Genes annotated directly (1):
- MEGF8 (multiple EGF like domains 8): IAGP from ClinVar; IAGP from OMIM; IAGP from ClinVar PMID:25741868; 1 more

Identifier: DOID:0061099
Synonyms: CRPT2; MEGF8-RELATED CARPENTER SYNDROME
Parent terms: is a autosomal recessive disease; is a Carpenter syndrome
